carbohydrate phosphorylation
Pseudomonas aeruginosa PAO1, Gene Ontology annotations

The process of introducing a phosphate group into a carbohydrate, any organic compound based on the general formula Cx(H2O)y.

Identifier: GO:0046835
Parent terms: is a carbohydrate metabolic process; is a phosphorylation
Aspect: biological process
Evidence codes: IEA electronic annotation

Genes annotated directly (1):
- rbsK (ribokinase): involved in, IEA
